Organism: Danio rerio
Source: Alliance of Genome Resources disease annotations
Evidence codes: IEA electronic annotation

Associated genes (5):
- adam28 (ADAM metallopeptidase domain 28): marker via orthology, IEA based on ADAM28 (Hsa)
- kif5aa (kinesin family member 5A, a): marker via orthology, IEA based on KIF5A (Hsa)
- kif5ab (kinesin family member 5A, b): marker via orthology, IEA based on KIF5A (Hsa)
- raraa (retinoic acid receptor, alpha a): implicated via orthology, IEA based on RARB (Hsa)
- rarab (retinoic acid receptor, alpha b): implicated via orthology, IEA based on RARB (Hsa)

Disease: asbestos-related lung carcinoma
Identifier: DOID:7596
Parent terms: is a lung carcinoma
